Organism: Homo sapiens
Source: Harmonizome dataset DrugBank Drug Targets
Set type: drug
Association: protein-drug associations by manual literature curation
Measurement: association by literature curation

Genes (10):
AMN, CUBN, MMAA, MMAB, MMACHC, MMUT, MTR, MTRR, TCN1, TCN2

Set: Hydroxocobalamin
A cobalamin that has formula C62H89CoN13O15P. (Chemical Entities of Biological Interest Ontology, CHEBI_27786)
Link: http://www.drugbank.ca/drugs/DB00200
